Organism: Homo sapiens
Source: Gene Ontology annotations
Aspect: biological process
Evidence codes: IBA biological aspect of ancestor

Genes annotated directly (1):
- ACTR10 (actin related protein 10): involved in, IBA

GO term: retrograde axonal transport of mitochondrion
The directed movement of mitochondria along microtubules in axons towards the cell body and away from the presynapse.
Identifier: GO:0098958
Synonyms: retrograde axon transport of mitochondria
Parent terms: is a retrograde axonal transport; is a axonal transport of mitochondrion
